STAT5A (signal transducer and activator of transcription 5A)
Homo sapiens, ChEA3 tissue library, fibroblast

Content: genes co-expressed with the factor in samples of this tissue

Co-expressed genes (300):
MTND3P25, RP4-657E11.10, STRADA, RP11-586D5.3, AC098614.1, MPND, SLC25A15, MTCYBP19, HMGB3P20, ADAMTS14, IPO4, TIPIN, ST7L, UBE2Q1, PDGFRB, RAB11FIP2, OSBPL5, AMD1P2, H6PD, OSBP, AC079248.1, FBLN2, RPS26P56, THBS2, SOCS5P3,
MTCO1P6, GAS1, EVC, SNX12, IL1R1, C1R, BOC, AEBP1, TP53I11, GNB5, RPL29P33, UBXN6, CNOT12, LRP1, TMEM119, C1RL, RP4-604A21.1, RP11-529J17.3, ANGPTL2, AC013262.1, ZBED1, ST6GALNAC6, CSF1, RP11-74B21.1, WDR81,
RP11-849F2.10, CLIP2, SH3GL1, TNS2, ACVRL1, ADGRA2, DCD, KANK2, SBNO2, ATP8B2, NRM, LAMB2, PLEKHM2, BAHCC1, MXRA5, ZNF358, STAT5B, MRC2, STK32C, COL16A1, RAB3IL1, OPLAH, AC024060.1, MPRIPP1, CEBPD,
TNRC18, ARAP1, SRC, TMEM109, PIAS3, CTDSP2, SNX9, PLXND1, MYO1D, CTDSP1, C1S, ACE, NUCB1, EHD3, NFIX, JDP2, ZBTB47, IRX3, SH3PXD2B, TRIM8, RPS24P18, ADAMTS2, SNX33, MXRA8, STAT6,
SLIT3, COL3A1, PPL, NFATC4, RXRA, ZCCHC24, ARSK, VSTM4, FAM231D, LRRN4CL, YPEL2, MRPS31P2, SERPING1, STAT3, COL6A2, TGFBR3, DAAM2, NATD1, CH17-125A10.1, PHF11, LAMA4, MMP2, CYBRD1, ADAM33, IQSEC1,
C3AR1, MAN2B1, ABL1, C1orf162, MTSS2, LAMA2, DAP3P2, COLEC12, PNMA8B, PDZRN3, TBC1D2B, LZTS2, RPS6KA2, SVEP1, TWIST2, TRAF7, GRINA, MAN1A1, ABCA2, CEBPB, RP11-958N24.1, HDAC7, EMILIN1, GOLGA8M, CDON,
HSPG2, LRRC32, COL6A1, PML, PODN, RAB11FIP3, FAM20C, PLPP3, FAM20A, APOL6, CACNA1C, HHIPL1, BNIP3P27, ESYT2, LAMP1, PLXNA1, GAA, HDAC5, HLA-E, NEUROD2, ISLR, METRNL, SERPINF1, APOBEC3D, ADCY3,
ARHGEF40, PKD1P1, KHNYN, RNF213, TNFSF12, ARHGEF11, KIRREL1, RAPGEF1, PRRX1, HIC1, MLLT1, PAM, FKBP9, PTK7, SNED1, CH17-184J24.1, RPL12P41, SLC27A1, NTN1, ITIH4, NOP53, ADM, PCDHGC3, TNFRSF1A, CD81,
CERCAM, PLEKHO2, DAB2IP, RP11-420J11.1, AP2A1, CREG1, NFKB1, CCDC6, ARHGAP35, MAPK3, MAP3K6, NAB2, CTSF, DNM1, GPR153, B3GNT9, COL8A2, A4GALT, SEPTIN14P8, TIMP2, GJD3, FYN, MAPKAPK2, VASN, YPEL3,
NAGLU, FMO9P, SMUG1, IFT140, LYNX1, IP6K1, CTSZ, ZSWIM8, RARA, TTC7A, C1QTNF1, CUEDC1, WDTC1, ASAP3, JAK1, EPHX1, VDR, ZNF395, ARHGEF25, SCOCP1, NUMBL, BTBD2, RP5-1063M23.3, GLIS2, TYMP,
CIC, CBX7, SORBS3, CD99, GPNMB, CYTH3, HTRA1, LTBP3, TPCN1, ECM2, KLF13, CD99L2, EVC2, FOSL2, RP11-1212A22.1, GHDC, CNTNAP1, PKD1, SREBF1, RP11-1113L8.6, ARHGEF10L, ADAMTS10, AP2A2, PTPRS, ERAP1,
EML3, HLA-F, SKI, RP11-211G3.2, EBF4, APCDD1, TRIP10, ABCA6, SRPX, VEGFB, LMCD1, PARP10, LRP10, CYS1, SLC38A10, LOXL1, PDGFRA, EGFL6, AHNAK2, PLXNC1, IGFBP4, FBLN1, MYO1C, AC012493.1, RP11-359M6.2
